# histone acetyltransferase activity

Organism: Schizosaccharomyces pombe
Source: Gene Ontology annotations
Aspect: molecular function
Evidence codes: EXP inferred from experiment; IBA biological aspect of ancestor; IEA electronic annotation; NAS non-traceable author statement

Catalysis of the reaction: L-lysyl-[histone] + acetyl-CoA = N6-acetyl-L-lysyl-[histone] + CoA + H+.

Genes annotated directly (3):
- mst1 (histone acetyltransferase, KAT5 family Mst1): enables, EXP (has input pht1) PMID:19915592; EXP PMID:20299449; IEA
- mst2 (histone acetyltransferase Mst2): enables, IEA; IBA
- rtt109 (histone lysine acetyltransferase Rtt109): enables, EXP PMID:17369611; EXP PMID:17690098; EXP PMID:20656950; IEA

Genes annotated directly: enables, IEA (4):
gcn5, hat1, sfc9, taf1

Complexes and other annotated entities (1):
- SAGA complex: enables, NAS PMID:19056896

Further genes annotated to more specific terms (1):
- naa40 (histone N-acetyltransferase Naa40/NatD)

Identifier: GO:0004402
Synonyms: histone acetylase activity; histone lysine acetyltransferase activity
Parent terms: is a protein-lysine-acetyltransferase activity; is a histone modifying activity
Child terms with annotated genes: histone H3 acetyltransferase activity (4); histone H4 acetyltransferase activity (3); histone H2A acetyltransferase activity (1)
